microRNA set: PALM
Species: Homo sapiens
Database: miEAA, NPInter mature

microRNAs (6):
hsa-miR-3191-3p hsa-miR-2861 hsa-miR-324-3p hsa-miR-455-3p hsa-miR-1207-3p hsa-miR-323b-3p
